4-tert-Amylphenol
Homo sapiens, DSigDB

Evidence: PubChem bioassay activity

Targets (3):
- GNAI1 (G protein subunit alpha i1)
- ESR1 (estrogen receptor 1): Potency 15.6551 uM; Potency 17.4043 uM; Potency 24.3365 uM; Ratio Potency (uM) 49.5059 uM
- RGS12 (regulator of G protein signaling 12)
